CMG complex
Homo sapiens, Enrichr library Jensen COMPARTMENTS

Set type: proteins located in a subcellular compartment
Resource: http://compartments.jensenlab.org/

Genes (112):
MAPK10, H3C12, HSA-MIR-212-3P, MCM3, DBF4, GINS3, GRHL2, EVI2A, MCM4, HTR2C, ZMYM2, GAN, PPP3CA, CHEK2, HTR1A, CST3, SMTN, SIK1, TOM1L2, MCM5, H3C10, NPPB, AOX1, HSA-MIR-199A-5P, RMRP,
NKX2-5, H3C4, TIMELESS, ADRA1D, MEF2C, AHCTF1, CHEK1, LRR1, BRCA1, NPPA, RALBP1, TICRR, CSTA, IER3IP1, GPAM, MIR206, CALML5, UNG, NDUFB2, DSC3, GGCT, KANTR, ORC4, HSA-MIR-221-3P, CASK,
CDK2, H3C6, MCM2, HSA-MIR-132-3P, PTGER4, DIAPH2, MCM7, ZFP36L1, PCSK1N, FGF19, H3C1, CDT1, PDXP, WDHD1, H3C7, CDC6, H3C2, MMS22L, FTCD, GINS4, MEF2A, HLA-DRB5, CCM2, RPL13A, DIAPH3,
DDX21, FBN2, MGAM, H3C11, CHIA, HTR1B, SLC1A7, CDC7, TXN2, H3C8, ELAVL4, SLC1A6, HTR1D, POLN, HSA-MIR-134-5P, BAZ2B, GATA4, PCSK7, DHH, MCM10, CDC45, NCOA4, CCAR1, MCM6, TTN,
MEF2D, POLR3E, CLCA4, HSA-MIR-210-3P, OXR1, ORC6, HEG1, LAX1, H3C3, TOPBP1, CUL2, HTR2A
